# jaundice

Organism: Homo sapiens
Source: Harmonizome dataset GWASdb SNP-Phenotype Associations
Set type: phenotype
Association: gene-phenotype associations by manual GWAS curation
Measurement: genetic association by data aggregation from genome-wide association and other genetic association studies

Yellow pigmentation of the skin or sclera due to bilirubin, which in turn is the result of increased bilirubin concentration in the bloodstream. (Human Phenotype Ontology, HP_0000952)

Genes (44):
- HBB (hemoglobin subunit beta)
- OR51F1 (olfactory receptor family 51 subfamily F member 1)
- OR51B5 (olfactory receptor family 51 subfamily B member 5)
- ABO (ABO, alpha 1-3-N-acetylgalactosaminyltransferase and alpha 1-3-galactosyltransferase)
- ATP2B4 (ATPase plasma membrane Ca2+ transporting 4)
- CDH13 (cadherin 13)
- POMGNT2 (protein O-linked mannose N-acetylglucosaminyltransferase 2 (beta 1,4-))
- ZNF804A (zinc finger protein 804A)
- DDC (dopa decarboxylase)
- NR1I2 (nuclear receptor subfamily 1 group I member 2)
- OR51E2 (olfactory receptor family 51 subfamily E member 2)
- MAST2 (microtubule associated serine/threonine kinase 2)
- DIS3L2 (DIS3 like 3'-5' exoribonuclease 2)
- SLC24A3 (solute carrier family 24 member 3)
- PLXNA4 (plexin A4)
- MTHFD1L (methylenetetrahydrofolate dehydrogenase (NADP+ dependent) 1 like)
- CNNM1 (cyclin and CBS domain divalent metal cation transport mediator 1)
- PLEKHA6 (pleckstrin homology domain containing A6)
- PRKN (parkin RBR E3 ubiquitin protein ligase)
- FAM53B (family with sequence similarity 53 member B)
- CIAPIN1 (cytokine induced apoptosis inhibitor 1)
- MAML2 (mastermind like transcriptional coactivator 2)
- STON2 (stonin 2)
- WWOX (WW domain containing oxidoreductase)
- MEIS1 (Meis homeobox 1)
- MTMR10 (myotubularin related protein 10)
- HNMT (histamine N-methyltransferase)
- POLR2C (RNA polymerase II subunit C)
- TSHZ2 (teashirt zinc finger homeobox 2)
- STAC (SH3 and cysteine rich domain)
- HNRNPUL1 (heterogeneous nuclear ribonucleoprotein U like 1)
- OR13D1 (olfactory receptor family 13 subfamily D member 1)
- CHST11 (carbohydrate sulfotransferase 11)
- GABRG3 (gamma-aminobutyric acid type A receptor subunit gamma3)
- LRRTM4 (leucine rich repeat transmembrane neuronal 4)
- LOC648987
- RYR2 (ryanodine receptor 2)
- ZNF329 (zinc finger protein 329)
- HIVEP3 (HIVEP zinc finger 3)
- OPCML (opioid binding protein/cell adhesion molecule like)
- LOC400927
- LINC01587 (long independently transcribed non-coding RNA 1587)
- DCLK1 (doublecortin like kinase 1)
- DEPTOR (DEP domain containing MTOR interacting protein)

Link: http://jjwanglab.org/gwasdb/gwasdb2/gwasdb2/go_trait/HP:0000952
